# Prednisolone Metabolism Pathway

Organism: Rattus norvegicus
Source: PathWhiz, Enrichment Map gene sets
Note: members projected from human orthologs

Genes (2):
Hsp90aa1, Nr3c1

Identifier: PW000608
